positive regulation of histone H3-K4 methylation (GO:0051571)
Mus musculus, miEAA, GO Annotations mature

microRNAs (1):
mmu-miR-744-5p
